Organism: Homo sapiens
Source: Harmonizome dataset CTD Gene-Chemical Interactions
Set type: chemical
Association: gene-chemical associations by manual literature curation
Measurement: association by literature curation

Genes (18):
SOD1, AQP7, SLC2A1, SOD2, CAT, IL1A, SLC3A2, RELA, CYP7A1, NOS2, AQP11, AQP1, AQP3, TNF, MAPK8, SLC39A10, ACTA2, SLC9A1

Set: Mercaptoethanol
An alkanethiol that has formula C2H6OS. (Chemical Entities of Biological Interest Ontology, CHEBI_41218)
Link: http://ctdbase.org/detail.go?type=chem&acc=D008623
